# cell migration

Organism: Dictyostelium discoideum
Source: Gene Ontology annotations
Aspect: biological process
Evidence codes: IBA biological aspect of ancestor; IMP mutant phenotype

The controlled self-propelled movement of a cell from one site to a destination guided by molecular cues.

Genes annotated directly (12):
- DDB_G0283441 (hypothetical protein): acts upstream of or within, IMP PMID:25609090
- forA (actin binding protein): acts upstream of or within, IMP PMID:26415699
- racC (Rho GTPase): acts upstream of or within, IMP PMID:16968699
- paxB (hypothetical protein): acts upstream of or within, IMP PMID:16155255; IMP PMID:19213599 | involved in, IBA
- DDB_G0281669 (hypothetical protein): acts upstream of or within, IMP PMID:22307974
- ate1 (hypothetical protein): acts upstream of or within, IMP PMID:30586322
- mlcE (essential myosin light chain): acts upstream of or within, IMP PMID:7593282
- DDB_G0284337 (hypothetical protein): acts upstream of or within, IMP PMID:26130809
- torA (hypothetical protein): involved in, IMP PMID:11157987
- abpC (actin binding protein): acts upstream of or within, IMP PMID:26482849
- DDB_G0281803 (SAP DNA-binding domain-containing protein): acts upstream of or within, IMP PMID:23616924
- ampA (adhesion modulation protein A): acts upstream of or within, IMP PMID:11973270; IMP PMID:23126556

Genes annotated directly: involved in, IBA (22):
DDB_G0285081, pikC, limB, dwwA, DDB_G0286681, DDB_G0278629, pikF, DDB_G0293920, pikG, DDB_G0282263, pikA, pikH, pikB, gacW, DDB_G0276791, napA, DG1112, DDB_G0286003, limA, corB, carmil, DDB_G0291263

Further genes annotated to more specific terms (7):
nhe1, DDB_G0267588, scrA, sglA, racE, mhcA, gmfA

Identifier: GO:0016477
Parent terms: is a cell motility
Child terms with annotated genes: ameboidal-type cell migration (8); substrate-dependent cell migration (1)
